# Driver genes in EPM

Organism: Homo sapiens
Source: IntOGen compendium of mutational cancer drivers

Drivers (1):
- PIK3CA (phosphatidylinositol-4,5-bisphosphate 3-kinase catalytic subunit alpha): activating, (5% of 39 samples, STJUDE_WGS_D_EPD_2018)

Parent terms: is a Cancer driver genes, all tumour types
